# DG(24:0/0:0/22:5n6)

Organism: Homo sapiens
Source: Harmonizome dataset HMDB Metabolites of Enzymes
Set type: metabolite
Association: protein-metabolite associations by manual literature curation
Measurement: association by literature curation

Genes (108):
- AWAT1 (acyl-CoA wax alcohol acyltransferase 1)
- PLCD4 (phospholipase C delta 4)
- DGKE (diacylglycerol kinase epsilon)
- PNPLA2 (patatin like domain 2, triacylglycerol lipase)
- DGAT1 (diacylglycerol O-acyltransferase 1)
- SLC27A1 (solute carrier family 27 member 1)
- PNPLA3 (patatin like domain 3, 1-acylglycerol-3-phosphate O-acyltransferase)
- PGS1 (phosphatidylglycerophosphate synthase 1)
- GMIP (GEM interacting protein)
- PRKCI (protein kinase C iota)
- MOGAT3 (monoacylglycerol O-acyltransferase 3)
- PRKCD (protein kinase C delta)
- PNLIPRP2 (pancreatic lipase related protein 2 (gene/pseudogene))
- LIPE (lipase E, hormone sensitive type)
- KSR1 (kinase suppressor of ras 1)
- TRPC3 (transient receptor potential cation channel subfamily C member 3)
- ARHGAP45 (Rho GTPase activating protein 45)
- PLCG1 (phospholipase C gamma 1)
- CDC42BPG (CDC42 binding protein kinase gamma)
- PLCG2 (phospholipase C gamma 2)
- CEL (carboxyl ester lipase)
- MOGAT2 (monoacylglycerol O-acyltransferase 2)
- PRKCG (protein kinase C gamma)
- PNLIPRP1 (pancreatic lipase related protein 1)
- DGKK (diacylglycerol kinase kappa)
- PRKCB (protein kinase C beta)
- PLEKHM1 (pleckstrin homology and RUN domain containing M1)
- PLCB2 (phospholipase C beta 2)
- DGKI (diacylglycerol kinase iota)
- PCYT1A (phosphate cytidylyltransferase 1A, choline)
- PNLIP (pancreatic lipase)
- PNPLA4 (patatin like domain 4, phospholipase and triacylglycerol lipase)
- CDC42BPA (CDC42 binding protein kinase alpha)
- PLCD3 (phospholipase C delta 3)
- CDS2 (CDP-diacylglycerol synthase 2)
- PLCE1 (phospholipase C epsilon 1)
- VAV2 (vav guanine nucleotide exchange factor 2)
- PNLIPRP3 (pancreatic lipase related protein 3)
- ARHGEF2 (Rho/Rac guanine nucleotide exchange factor 2)
- PRKCQ (protein kinase C theta)
- STAC3 (SH3 and cysteine rich domain 3)
- UNC13B (unc-13 homolog B)
- DGKH (diacylglycerol kinase eta)
- UNC13A (unc-13 homolog A)
- CHPT1 (choline phosphotransferase 1)
- ARHGAP29 (Rho GTPase activating protein 29)
- DEF8 (differentially expressed in FDCP 8 homolog)
- RASGRP2 (RAS guanyl releasing protein 2)
- MYO9B (myosin IXB)
- PLCD1 (phospholipase C delta 1)
- UNC13C (unc-13 homolog C)
- MOGAT1 (monoacylglycerol O-acyltransferase 1)
- DGKQ (diacylglycerol kinase theta)
- CDS1 (CDP-diacylglycerol synthase 1)
- CIT (citron rho-interacting serine/threonine kinase)
- PITPNM1 (phosphatidylinositol transfer protein membrane associated 1)
- VAV3 (vav guanine nucleotide exchange factor 3)
- ROCK2 (Rho associated coiled-coil containing protein kinase 2)
- PLEKHM3 (pleckstrin homology domain containing M3)
- PRKCE (protein kinase C epsilon)
- RASGRP1 (RAS guanyl releasing protein 1)
- LIPF (lipase F, gastric type)
- TNS2 (tensin 2)
- ROCK1 (Rho associated coiled-coil containing protein kinase 1)
- KSR2 (kinase suppressor of ras 2)
- PRKCZ (protein kinase C zeta)
- DAGLA (diacylglycerol lipase alpha)
- CDC42BPB (CDC42 binding protein kinase beta)
- PLCZ1 (phospholipase C zeta 1)
- DGKG (diacylglycerol kinase gamma)
- PRKCH (protein kinase C eta)
- ARHGEF28 (Rho guanine nucleotide exchange factor 28)
- DGKD (diacylglycerol kinase delta)
- RASGRP4 (RAS guanyl releasing protein 4)
- PLPP1 (phospholipid phosphatase 1)
- AKAP13 (A-kinase anchoring protein 13)
- SGMS2 (sphingomyelin synthase 2)
- PRKD3 (protein kinase D3)
- DGKB (diacylglycerol kinase beta)
- RAF1 (Raf-1 proto-oncogene, serine/threonine kinase)
- DGAT2 (diacylglycerol O-acyltransferase 2)
- TRPC6 (transient receptor potential cation channel subfamily C member 6)
- LIPC (lipase C, hepatic type)
- GAL3ST1 (galactose-3-O-sulfotransferase 1)
- TRPC7 (transient receptor potential cation channel subfamily C member 7)
- RAPGEF2 (Rap guanine nucleotide exchange factor 2)
- AGK (acylglycerol kinase)
- PRKD1 (protein kinase D1)
- CDIPT (CDP-diacylglycerol--inositol 3-phosphatidyltransferase)
- PRKD2 (protein kinase D2)
- DGAT2L6 (diacylglycerol O-acyltransferase 2 like 6)
- ARAF (A-Raf proto-oncogene, serine/threonine kinase)
- DGKA (diacylglycerol kinase alpha)
- PRKCA (protein kinase C alpha)
- PLCH1 (phospholipase C eta 1)
- LPL (lipoprotein lipase)
- LIPG (lipase G, endothelial type)
- PLCH2 (phospholipase C eta 2)
- PLCB4 (phospholipase C beta 4)
- BRAF (B-Raf proto-oncogene, serine/threonine kinase)
- SGMS1 (sphingomyelin synthase 1)
- DAGLB (diacylglycerol lipase beta)
- RASSF1 (Ras association domain family member 1)
- PLCB3 (phospholipase C beta 3)
- PLCB1 (phospholipase C beta 1)
- PLPP2 (phospholipid phosphatase 2)
- AWAT2 (acyl-CoA wax alcohol acyltransferase 2)
- PLPP3 (phospholipid phosphatase 3)

Link: http://www.hmdb.ca/metabolites/HMDB56127
